Set: hsa-miR-4663
Species: Homo sapiens
Database: Harmonizome dataset TargetScan Predicted Nonconserved microRNA Targets
Link: http://www.targetscan.org/cgi-bin/targetscan/vert_70/targetscan.cgi?mirg=hsa-miR-4663
Set type: microRNA
Association: target gene-microRNA associations predicted using nonconserved miRNA seed sequences
Measurement: association by computational motif search

Genes (485):
SLC35E2B, FBXO39, TAX1BP3, ZNF655, TNFAIP1, SLC35E2A, ZNF583, FUT9, LCE6A, RIOK3, C6orf132, PDYN, EMB, CHCHD4, HNMT, NLGN4Y, TBC1D28, DNAJC25, TRIM25, CRCT1, WFDC13, PKD1L1-AS1, PRKD1, ZNF70, ZC3H15,
USP8, UTP14C, YIPF1, TOP2A, SMCO3, CERT1, CCL18, CARF, CST4, EXOSC2, WFDC1, EPB41L4B, CHST15, NCSTN, IRF6, ZFP28, CST1, OAS2, GPR52, WDR6, UBE2G2, LZTS1, COPS7A, RELL1, CHP2,
TENM2, CACUL1, ALOX5, NFKBIL1, ABLIM1, RUMY4, RUMY2, RUMY1, ZNF223, ZNF528, IL6R, PAPPA2, TRIM44, AOPEP, RPS6KA2, AKTIP, PHTF2, CST3, TAFA3, ELL2, PAQR6, TEN1, TRIO, ZFP3, LYRM9,
TOR3A, FAM163A, REPIN1, CST2, SEMA6A, BOLL, PKLR, HS3ST6, ZNF234, TMEM105, CDCP1, KIAA0930, HECTD3, CST5, TPBGL, TMED10, CBFA2T2, MRI1, ZNF497, PARVB, DPH2, SLC45A2, PCSK6, KRT80, SLITRK2,
SLC2A5, NLGN4X, TEX2, L1CAM, HAPSTR1, CYP11A1, CTSB, PRR16, POLH, IL17C, SHTN1, CTDP1, SESN1, CCNJL, PGLYRP3, NCMAP, ACAD10, CMTM3, TCHP, AFG2A, SLC12A7, FOXK1, GOLGA7, KRTAP10-2, DCTN5,
HSF2BP, NLRC3, TNN, VGLL2, DAPK2, ITSN1, RFC5, PRKAR2A, GRPEL1, PDZK1IP1, ATAD2B, PYCR1, TMEM82, SMC4, RTN4R, RUFY4, NTRK2, EXO1, ADD1, SIRT5, DBX2, HMG20A, HOXB9, TNFRSF11A, PPP2R3A,
GIPC1, EPHX2, GAREM2, GGA3, TREML4, LFNG, SLC39A3, EFS, ARL5A, ELF2, RASGRP3, ZDHHC22, PSMG3, DDX47, SLC6A15, ASB15, NIPA1, FYCO1, DENND3, TOMM20, ZEB1, CD3D, PHKG2, MOXD1, DPF3,
SPECC1L, POU2F2, SPATA31D4, CHSY1, FAM228A, MLH3, SMTNL1, NKX3-1, BRCC3, ST3GAL3, MAP2K4, MTG2, WDR88, MAPK14, PEX6, TMEM129, FAM169BP, MRPL49, S100A3, BTBD3, ITGA10, ARHGEF4, LMF1, GDF11, MCC,
TLL2, ZRANB1, HBP1, SPEG, FLOT2, GREB1, HACD3, KCNQ1, SIM1, ADGRG3, IL33R, HUS1, KLF15, TMPRSS6, LRRC47, CEP68, PPAT, MED18, BBX, ACSM5, LCE1B, SELENOO, SRGAP2, FTO, SMAD3,
LHX6, CLU, CLIC5, SLC4A7, CBS, TXNRD1, FLYWCH1, GNAZ, CXCL6, REXO4, MAP3K14, WDR82, DISP3, UNC13D, LCN10, HYCC1, ERLIN2, SLC9A2, ZNF230, SF3A3, MFAP3, SEC23IP, SLC16A8, CCDC33, GPR88,
TMEM174, ADAMTS1, LRRC75B, PUM2, GNPAT, SYT9, RAP1GAP2, NKAIN2, PTPN9, SLC25A29, SNRPD3, SIRPA, FADS6, PPEF2, TACO1, MED1, RNASE11, CNKSR2, CASP12, MARK4, BRD4, PSMB8, WNK3, VPS39, CYTH4,
FIBCD1, GPR17, LBH, ALDH5A1, BAIAP2L1, AGPS, LOC100506688, PDZD7, GOLGA5, PHKB, COX6B2, ZNF22-AS1, FHIP2A, RAB11FIP1, PEDS1, ABHD3, MIEF2, RAB10, MTMR4, PPIL3, NHLRC1, FGF14, NEO1, LSM10, MTMR10,
PHACTR2, ERGIC1, TDRKH, SELL, CFAP97, SGO1, ULK1, NDUFV3, SIDT1, CORO6, RBP7, CLOCK, SLU7, DUSP4, SON, TMEM140, NUDCD3, EMC1, AANAT, C20orf173, GP9, MATN1, TMCC2, WHR1, STS,
ZNF471, LINC02694, JADE1, PABPN1L, ATF3, UQCR11, GCA, PGM3, XYLT2, LOXL4, GLIPR2, PDCD6IP, NMUR1, CXCL5, RASGRF1, GSG1L, MMAB, OPA3, ARNT2, ZFP41, SSC4D, MGRN1, ZNF175, INKA2, B3GAT1,
KRT34, MEX3D, DUSP2, DYNC1I1, TMEM50B, CTU1, ARL2BP, LZTS3, FANCE, CDHR1, ARMH3, PROP1, KLRD1, FRZB, SNX19, CFAP410, MKI67, GPI, C8orf58, CKAP2L, HSPB7, DEDD, RET, CES5A, KIRREL2,
PRPS1, PCGF3, BTBD19, RAP2A, CA12, TM2D3, S100A7A, SIRPG, GFAP, HMCES, SEC14L4, CD33, NICN1, RAC2, CYP4F22, GPBAR1, SLC6A20, NOL12, MTM1, COL24A1, KRT81, TRAF1, RAB34, DGKE, FLNC,
FAM171B, MARF1, ZNF233, KRTAP10-7, SIRPB1, FRMD5, ABCG2, SLC35D1, ABCG8, CLPB, CPNE5, MAP4, TUFM, PLXDC2, TMEM98, HHATL, KCTD13, LZTFL1, KIAA1755, MOV10L1, CACNA2D4, GABBR1, CDC6, SH3RF3, CUL4B,
SPINT1, NR1D2, CLCN4, CRIPT, MUM1, PPP1R12B, CPD, EMC10, ULK2, MLF1, DCUN1D3, PRR15, SLC8A2, ASAP3, TBCB, MKNK2, SNX29, SLC7A5, PTPN1, PHYHD1, PGS1, GALM, DENND2D, RADX, GOLIM4,
GAB2, DDX21, TPRKB, PRRC2C, KY, DAAM2, KRTAP5-2, ZNF346, ZNF322, TMEM255A, KRTAP5-10, RGS12, B4GALNT1, MAP3K20, NAGK, LOC653486, DNMBP, CCM2L, NSDHL, RHBDL3, CALCR, ZNF670, PGRMC1, HOXA7, CD5,
SAMD4B, TGFBR3, ZNF322P1, SCGB1C1, SLC22A13, IGF2BP1, SPOP, INMT, KNCN, HPSE2
